# mitochondrion (part 2 of 3)

Organism: Saccharomyces cerevisiae S288C
Source: Gene Ontology annotations
Aspect: cellular component
Evidence codes: EXP inferred from experiment; HDA high-throughput direct assay; IBA biological aspect of ancestor; IC inferred by curator; IDA direct assay; IEA electronic annotation; IMP mutant phenotype; IPI physical interaction; ISM sequence model; ISS sequence or structural similarity; NAS non-traceable author statement; RCA reviewed computational analysis; TAS traceable author statement

A semiautonomous, self replicating organelle that occurs in varying numbers, shapes, and sizes in the cytoplasm of virtually all eukaryotic cells. It is notably the site of tissue respiration.

Genes annotated directly, continued:
- HXT6: located in, HDA PMID:14576278; HDA PMID:16823961
- HXT7: located in, HDA PMID:14576278; HDA PMID:16823961
- HYP2: located in, HDA PMID:14576278; HDA PMID:16823961; HDA PMID:24769239
- HYR1: located in, HDA PMID:24769239
- IAI11 (Iai11p): is active in, IBA | located in, HDA PMID:14562095; HDA PMID:16823961; HDA PMID:26928762
- IBA57: located in, HDA PMID:14562095; HDA PMID:16823961; IDA PMID:18086897; HDA PMID:24769239
- ICL2: is active in, IBA | located in, HDA PMID:16823961; HDA PMID:24769239
- ICP55 (aminopeptidase): is active in, IBA | located in, HDA PMID:14562095; HDA PMID:16823961; IDA PMID:19720832; HDA PMID:24769239
- IDH1 (isocitrate dehydrogenase (NAD(+)) IDH1): is active in, IBA; RCA | located in, HDA PMID:16823961; IDA PMID:2198251; HDA PMID:24769239; IEA
- IDH2: is active in, IBA; RCA | located in, IDA PMID:11502169; HDA PMID:11914276; HDA PMID:14576278; HDA PMID:16823961; 2 more
- IDP1: is active in, IBA | located in, HDA PMID:14576278; IDA PMID:15001388; HDA PMID:16823961; HDA PMID:24769239; 1 more
- IDP3: is active in, IBA | located in, HDA PMID:14576278; HDA PMID:16823961; HDA PMID:24769239
- IFM1: is active in, IBA | located in, HDA PMID:11914276; HDA PMID:14576278; HDA PMID:16823961; IMP PMID:1935960; 2 more
- ILV1: located in, HDA PMID:14562095; HDA PMID:14576278; HDA PMID:16823961; HDA PMID:24769239; 1 more
- ILV2: located in, HDA PMID:14576278; NAS PMID:16390333; HDA PMID:16823961; HDA PMID:24769239; 1 more
- ILV3: is active in, IBA | located in, HDA PMID:14576278; HDA PMID:16823961; EXP PMID:20008079; EXP PMID:22954227; 2 more
- ILV5: is active in, IBA | located in, HDA PMID:14576278; HDA PMID:16823961; IDA PMID:18193418; HDA PMID:24769239; 1 more
- ILV6: located in, HDA PMID:14576278; NAS PMID:16390333; HDA PMID:16823961; HDA PMID:24769239; 1 more
- IMA1: located in, HDA PMID:14576278; HDA PMID:16823961; IEA
- IMG1: located in, HDA PMID:16823961; HDA PMID:24769239; IEA
- IMG2: located in, HDA PMID:16823961; HDA PMID:24769239; IEA
- IML2: located in, HDA PMID:14576278; HDA PMID:16823961
- IMO32: is active in, IBA | located in, HDA PMID:14562095; HDA PMID:16823961; IDA PMID:21525245; HDA PMID:24769239; 1 more
- IMP1: located in, HDA PMID:16823961; IEA
- INA17: located in, HDA PMID:14576278; HDA PMID:16823961; HDA PMID:24769239; HDA PMID:26928762
- INA22: located in, HDA PMID:14562095; HDA PMID:14576278; HDA PMID:16823961
- INH1: located in, IDA PMID:12809520; HDA PMID:16823961; HDA PMID:24769239; IEA
- IRA1: located in, HDA PMID:14576278; HDA PMID:16823961
- IRA2: located in, HDA PMID:14576278; HDA PMID:16823961; IDA PMID:22575457
- IRC20: located in, HDA PMID:14576278; HDA PMID:16823961
- IRC3: located in, HDA PMID:14562095; IEA
- IRS4: located in, HDA PMID:14576278; HDA PMID:16823961
- ISA1: is active in, IBA | located in, IDA PMID:18086897
- ISA2: is active in, IBA | located in, HDA PMID:16823961; IDA PMID:18086897
- ISC1: located in, IDA PMID:14699160
- ISD11: is active in, IBA | located in, HDA PMID:14562095; HDA PMID:16823961; HDA PMID:24769239; NAS PMID:26342079; 1 more
- ISM1: is active in, IBA | located in, HDA PMID:14576278; HDA PMID:16823961; HDA PMID:24769239; IMP PMID:7607232; 1 more
- ISU1: located in, HDA PMID:11914276; HDA PMID:16823961; HDA PMID:24769239; NAS PMID:26342079
- JAC1: is active in, IMP PMID:11273703; IBA | located in, IDA PMID:11278728; HDA PMID:14576278; HDA PMID:16823961; HDA PMID:24769239
- JEN1: located in, HDA PMID:14576278; HDA PMID:16823961
- JID1: located in, HDA PMID:14562095; IDA PMID:17054397
- JJJ1: located in, HDA PMID:14576278; HDA PMID:16823961
- KAR5: located in, HDA PMID:14576278; HDA PMID:16823961
- KGD1: is active in, HDA PMID:16823961; IBA; RCA | located in, HDA PMID:16823961; HDA PMID:24769239; IDA PMID:25165143; IEA
- KGD2: is active in, HDA PMID:16823961; IBA; RCA | located in, HDA PMID:16823961; HDA PMID:24769239; IDA PMID:25165143; IEA
- KGD4: is active in, RCA | located in, HDA PMID:16823961; HDA PMID:24769239; IDA PMID:25165143; IEA
- KHA1: located in, HDA PMID:14576278; HDA PMID:16823961
- KIP2: located in, HDA PMID:14576278; HDA PMID:16823961
- KOG1: located in, HDA PMID:14576278; HDA PMID:16823961
- LAG2 (Lag2p): located in, HDA PMID:14576278; HDA PMID:16823961
- LAM1: located in, HDA PMID:14562095; IDA PMID:15657396
- LAM4 (Lam4p): is active in, IBA | located in, HDA PMID:14576278; HDA PMID:16823961
- LAM6: is active in, IBA | located in, HDA PMID:26928762
- LAP3: located in, HDA PMID:14562095; HDA PMID:14576278; HDA PMID:16823961; HDA PMID:24769239; 1 more
- LAS1: located in, HDA PMID:14576278; HDA PMID:16823961; IEA
- LAT1 (dihydrolipoyllysine-residue acetyltransferase): is active in, IBA | located in, HDA PMID:11914276; HDA PMID:14562095; HDA PMID:14576278; HDA PMID:16823961; 2 more
- LCL3: located in, HDA PMID:14562095; IEA
- LDB16: located in, HDA PMID:14576278; HDA PMID:16823961
- LEC1 (Lec1p): located in, HDA PMID:14576278; HDA PMID:16823961
- LEU4: is active in, IBA | located in, HDA PMID:11914276; HDA PMID:14562095; HDA PMID:14576278; HDA PMID:16823961; 4 more
- LEU5 (coenzyme A transporter): is active in, IBA | located in, HDA PMID:16823961
- LEU9: is active in, IBA | located in, IDA PMID:11158296; HDA PMID:16823961; HDA PMID:24769239; IEA
- LIP2: is active in, IBA | located in, HDA PMID:14562095; HDA PMID:14576278; HDA PMID:16823961; IEA
- LIP5: is active in, IBA | located in, HDA PMID:11914276; HDA PMID:14562095; HDA PMID:14576278; HDA PMID:16823961; 2 more
- LMO1: located in, IDA PMID:25598154; IEA
- LOS1: located in, HDA PMID:14576278; HDA PMID:16823961
- LPD1: is active in, HDA PMID:16823961; IBA; RCA | located in, HDA PMID:16823961; IDA PMID:18180296; HDA PMID:24769239; IDA PMID:25165143; 1 more
- LRG1: located in, HDA PMID:14576278; HDA PMID:16823961
- LSB3: located in, HDA PMID:14562095
- LSC1: is active in, IBA; RCA | located in, HDA PMID:14576278; HDA PMID:16823961; HDA PMID:24769239; IDA PMID:9874242; 1 more
- LSC2: is active in, IBA; RCA | located in, HDA PMID:14576278; HDA PMID:16823961; HDA PMID:24769239; IDA PMID:9874242; 1 more
- LSP1: located in, HDA PMID:14576278; HDA PMID:16823961; HDA PMID:24769239
- LYP1: located in, HDA PMID:14576278; HDA PMID:16823961
- LYS12: is active in, IBA | located in, HDA PMID:11914276; HDA PMID:14576278; HDA PMID:16823961; HDA PMID:24769239; 1 more
- LYS20 (homocitrate synthase LYS20): located in, HDA PMID:14576278; HDA PMID:16823961
- LYS4: located in, HDA PMID:14562095; HDA PMID:14576278; HDA PMID:16823961; HDA PMID:24769239; 1 more
- MAE1: is active in, RCA | located in, HDA PMID:14576278; HDA PMID:16823961; HDA PMID:24769239; IDA PMID:9603875
- MAM33: located in, HDA PMID:16823961; HDA PMID:24769239
- MAS1: located in, HDA PMID:16823961; IDA PMID:2007593; HDA PMID:24769239; IEA
- MAS2: located in, HDA PMID:16823961; IDA PMID:2007593; HDA PMID:24769239
- MBA1: is active in, IBA | located in, HDA PMID:16823961; HDA PMID:24769239
- MBF1: located in, HDA PMID:14576278; HDA PMID:16823961; HDA PMID:24769239
- MCD1: located in, IDA PMID:18321989
- MCO10: is active in, IBA | located in, HDA PMID:16823961; HDA PMID:24769239
- MCO14: located in, HDA PMID:14562095
- MCO6: located in, HDA PMID:26928762
- MCP1: located in, HDA PMID:14562095; IDA PMID:28864540
- MCR1 (cytochrome-b5 reductase): is active in, IBA | located in, HDA PMID:16823961; HDA PMID:24769239
- MCT1: is active in, IBA | located in, HDA PMID:16823961; HDA PMID:24769239; IMP PMID:9388293; IEA
- MCX1: located in, HDA PMID:16823961; HDA PMID:24769239
- MCY1 (putative cysteine synthase): located in, HDA PMID:14562095; HDA PMID:14576278; HDA PMID:16823961; HDA PMID:24769239; 1 more
- MDH1 (malate dehydrogenase MDH1): is active in, IBA; RCA | located in, IMP PMID:10777592; IDA PMID:11502169; HDA PMID:16823961; IPI with ENO2 PMID:16962558; 2 more
- MDJ1: located in, HDA PMID:16823961; HDA PMID:24769239; IEA
- MDL1: located in, HDA PMID:16823961; HDA PMID:24769239
- MDL2: located in, HDA PMID:16823961; HDA PMID:24769239
- MDM12: located in, HDA PMID:16823961
- MDM30: located in, HDA PMID:14576278; HDA PMID:16823961; IEA
- MDM32: located in, HDA PMID:14562095
- MDM34: located in, HDA PMID:16823961; IDA PMID:27044889
- MDM35: is active in, IBA | located in, HDA PMID:24769239
- MDM36: located in, IDA PMID:20505073
- MDM38: is active in, IBA | located in, HDA PMID:14562095; HDA PMID:14576278; HDA PMID:16823961; HDA PMID:24769239
- MDS3: located in, HDA PMID:14576278; HDA PMID:16823961
- MDV1: located in, HDA PMID:16823961; HDA PMID:24769239
- MEC1: located in, HDA PMID:14576278; HDA PMID:16823961
- MEF1: is active in, IBA | located in, HDA PMID:14576278; HDA PMID:16823961; IMP PMID:1935960; HDA PMID:24769239; 1 more
- MEF2: located in, HDA PMID:14576278; HDA PMID:16823961; HDA PMID:24769239; IEA
- MET13: located in, HDA PMID:14576278; HDA PMID:16823961
- MET3: located in, HDA PMID:14576278; HDA PMID:16823961
- MET7: is active in, IBA | located in, IDA PMID:10775416; IEA
- MGE1: located in, HDA PMID:11914276; HDA PMID:14576278; HDA PMID:16823961; HDA PMID:24769239
- MGM1: located in, IDA PMID:12808034; HDA PMID:16823961; HDA PMID:24769239
- MGM101: located in, HDA PMID:16823961; HDA PMID:24769239
- MGR1: located in, HDA PMID:14562095; HDA PMID:14576278; HDA PMID:16823961; HDA PMID:24769239
- MGR2: located in, HDA PMID:24769239; HDA PMID:26928762
- MGR3: located in, HDA PMID:14562095; HDA PMID:14576278; HDA PMID:16823961; HDA PMID:24769239
- MHR1: is active in, IBA | located in, IDA PMID:12034822; EXP PMID:12198175; EXP PMID:14562095; HDA PMID:14576278; 3 more
- MIA40: located in, HDA PMID:14562095; HDA PMID:14576278; HDA PMID:14690591; HDA PMID:16823961; 1 more
- MIC10: is active in, IBA | located in, HDA PMID:16823961; IDA PMID:22009199; HDA PMID:24769239
- MIC12: located in, HDA PMID:14562095; HDA PMID:14576278; HDA PMID:16823961; IDA PMID:22009199; 1 more
- MIC19: located in, HDA PMID:14562095; HDA PMID:14576278; HDA PMID:16823961; IDA PMID:22009199; 1 more
- MIC26: located in, HDA PMID:14562095; HDA PMID:14576278; HDA PMID:16823961; IDA PMID:22009199; 2 more
- MIC27: located in, HDA PMID:14562095; HDA PMID:14576278; HDA PMID:16823961; IDA PMID:22009199; 1 more
- MIC60: located in, HDA PMID:14562095; HDA PMID:14576278; HDA PMID:16823961; IDA PMID:22009199; 1 more
- MIG2: located in, IDA PMID:22353369
- MIN4: located in, HDA PMID:14562095; IEA
- MIP1: located in, IDA PMID:10567545; HDA PMID:14576278; HDA PMID:16823961; IEA
- MIR1: located in, HDA PMID:11914276; HDA PMID:14576278; HDA PMID:16823961; IPI with ENO2 PMID:16962558; 2 more
- MIS1: is active in, IBA | located in, HDA PMID:14576278; HDA PMID:16823961; HDA PMID:24769239; IDA PMID:3528153; 1 more
- MIX14: located in, HDA PMID:24769239
- MIX17: is active in, IBA | located in, HDA PMID:24769239
- MIX23: is active in, IBA | located in, HDA PMID:24769239
- MLH1: located in, HDA PMID:14576278; HDA PMID:16823961
- MLO1: located in, HDA PMID:14562095
- MLO127: located in, HDA PMID:14576278; HDA PMID:16823961
- MLP2: located in, HDA PMID:14576278; HDA PMID:16823961
- MMF1 (isoleucine biosynthesis protein MMF1): is active in, IBA | located in, HDA PMID:14576278; HDA PMID:16823961; HDA PMID:24769239
- MMM1: located in, HDA PMID:16823961
- MMO1: located in, HDA PMID:26928762
- MMR1: located in, HDA PMID:14576278; HDA PMID:16823961
- MMT1: located in, HDA PMID:14576278; HDA PMID:16823961; HDA PMID:24769239; IDA PMID:9353309; 1 more
- MMT2: located in, HDA PMID:14576278; HDA PMID:16823961; HDA PMID:24769239; IDA PMID:9353309; 1 more
- MNE1: located in, HDA PMID:14562095
- MNP1: located in, HDA PMID:14562095; HDA PMID:14576278; EXP PMID:15221522; HDA PMID:16823961; 2 more
- MOD5: is active in, IBA | located in, HDA PMID:14576278; HDA PMID:16823961; EXP PMID:1850093; EXP PMID:1946403; 3 more
- MOT1: located in, HDA PMID:14576278; HDA PMID:16823961; IEA
- MPA43: located in, HDA PMID:14576278; HDA PMID:16823961
- MPC1: located in, HDA PMID:14562095; HDA PMID:14576278; HDA PMID:16823961
- MPC2: located in, HDA PMID:14562095
- MPC3: located in, HDA PMID:14562095; HDA PMID:14576278; HDA PMID:16823961
- MPF1: located in, HDA PMID:14576278; HDA PMID:16823961
- MPM1: located in, IDA PMID:11791739; HDA PMID:14576278; HDA PMID:16823961; HDA PMID:24769239; 1 more
- MRE11: located in, HDA PMID:14576278; HDA PMID:16823961
- MRF1: located in, IDA PMID:11502169; HDA PMID:14576278; IMP PMID:1475194; HDA PMID:16823961; 2 more
- MRH1: located in, HDA PMID:14576278; HDA PMID:16823961; HDA PMID:24769239; IEA
- MRH4: located in, IDA PMID:12702275; HDA PMID:14576278; HDA PMID:16823961; HDA PMID:24769239; 1 more
- MRM1: is active in, IBA | located in, EXP PMID:14562095; IDA PMID:8643404; IEA
- MRM2: is active in, IBA | located in, IDA PMID:11867542; IEA
- MRP1: located in, HDA PMID:16823961; HDA PMID:24769239; IEA
- MRP13: located in, HDA PMID:16823961; HDA PMID:24769239; IEA
- MRP17: located in, HDA PMID:16823961; HDA PMID:24769239; IEA
- MRP2: located in, HDA PMID:16823961; HDA PMID:24769239; IEA
- MRP20: located in, HDA PMID:16823961; HDA PMID:24769239; IEA
- MRP21 (mitochondrial 37S ribosomal protein bS21m MRP21): located in, HDA PMID:16823961; HDA PMID:24769239; IEA
- MRP35: located in, HDA PMID:14562095; IDA PMID:17054397; IEA
- MRP4: located in, HDA PMID:16823961; HDA PMID:24769239; IEA
- MRP49: located in, HDA PMID:16823961; IEA
- MRP51: located in, HDA PMID:16823961; HDA PMID:24769239; EXP PMID:9528754; IEA
- MRP7: located in, HDA PMID:16823961; HDA PMID:24769239; IEA
- MRPL1: located in, HDA PMID:16823961; HDA PMID:24769239; IEA
- MRPL10: located in, HDA PMID:16823961; HDA PMID:24769239; IEA
- MRPL11 (mitochondrial 54S ribosomal protein uL10m MRPL11): located in, HDA PMID:16823961; HDA PMID:24769239; EXP PMID:9162110; IEA
- MRPL13: located in, HDA PMID:16823961; HDA PMID:24769239; IEA
- MRPL15: located in, HDA PMID:16823961; HDA PMID:24769239; IEA
- MRPL16: located in, HDA PMID:16823961; HDA PMID:24769239; IEA
- MRPL17: located in, HDA PMID:16823961; HDA PMID:24769239; IEA
- MRPL19: located in, HDA PMID:16823961; HDA PMID:24769239; IEA
- MRPL20: located in, HDA PMID:16823961; HDA PMID:24769239; IEA
- MRPL22: located in, HDA PMID:16823961; HDA PMID:24769239; IEA
- MRPL23 (mitochondrial 54S ribosomal protein uL13m MRPL23): located in, HDA PMID:16823961; HDA PMID:24769239; IEA
- MRPL24: located in, HDA PMID:16823961; HDA PMID:24769239; IEA
- MRPL25: located in, HDA PMID:16823961; HDA PMID:24769239; IEA
- MRPL27: located in, HDA PMID:16823961; HDA PMID:24769239; IEA
- MRPL28: located in, HDA PMID:16823961; HDA PMID:24769239; IEA
- MRPL3: is active in, IBA | located in, HDA PMID:16823961; HDA PMID:24769239; IEA
- MRPL31: located in, HDA PMID:24769239; IEA
- MRPL32: located in, EXP PMID:16239145; HDA PMID:16823961; HDA PMID:24769239; IEA
- MRPL33: located in, HDA PMID:16823961; HDA PMID:24769239; IEA
- MRPL35: located in, HDA PMID:16823961; HDA PMID:24769239; IEA
- MRPL36: located in, HDA PMID:16823961; HDA PMID:24769239; IEA
- MRPL37: located in, HDA PMID:16823961; IEA
- MRPL38: located in, HDA PMID:16823961; HDA PMID:24769239; IEA
- MRPL39: is active in, IBA | located in, HDA PMID:16823961; HDA PMID:24769239; IEA
- MRPL4: located in, HDA PMID:16823961; HDA PMID:24769239; IEA
- MRPL40 (mitochondrial 54S ribosomal protein uL24m MRPL40): is active in, IBA | located in, HDA PMID:16823961; HDA PMID:24769239; IEA
- MRPL44 (mitochondrial 54S ribosomal protein mL53 MRPL44): located in, HDA PMID:16823961; HDA PMID:24769239; IEA
- MRPL49: located in, HDA PMID:16823961; HDA PMID:24769239; IEA
- MRPL50: located in, HDA PMID:16823961; HDA PMID:24769239; IEA
- MRPL51: located in, HDA PMID:16823961; HDA PMID:24769239; IDA PMID:31374566; IEA
- MRPL6: located in, HDA PMID:16823961; HDA PMID:24769239; IEA
- MRPL7: located in, HDA PMID:16823961; HDA PMID:24769239; IEA
- MRPL8: located in, HDA PMID:16823961; HDA PMID:24769239; IEA
- MRPL9: located in, HDA PMID:16823961; HDA PMID:24769239; IEA
- MRPS12: located in, HDA PMID:16823961; HDA PMID:24769239; IEA
- MRPS16: located in, HDA PMID:16823961; HDA PMID:24769239; IEA
- MRPS17: is active in, IBA | located in, EXP PMID:15543521; HDA PMID:16823961; HDA PMID:24390141; HDA PMID:24769239; 1 more
- MRPS18: located in, HDA PMID:16823961; HDA PMID:24769239; IEA
- MRPS28: located in, HDA PMID:16823961; HDA PMID:24769239; IEA
- MRPS35: located in, HDA PMID:16823961; HDA PMID:24769239; IEA
- MRPS5: located in, HDA PMID:16823961; HDA PMID:24769239; IEA
- MRPS8: is active in, IBA | located in, HDA PMID:16823961; HDA PMID:24769239; IEA
- MRPS9: located in, EXP PMID:14576278; HDA PMID:16823961; HDA PMID:24769239; IEA
- MRS1: is active in, IBA | located in, NAS PMID:11773622; HDA PMID:14562095; HDA PMID:14576278; HDA PMID:16823961; 1 more
- MRS2: located in, HDA PMID:16823961
- MRS3: located in, IDA PMID:1703236
- MRS4: located in, HDA PMID:14576278; HDA PMID:16823961; HDA PMID:24769239
- MRX1: located in, HDA PMID:14562095; HDA PMID:24769239; IEA
- MRX11 (Mrx11p): is active in, IBA | located in, HDA PMID:26928762; IEA
- MRX12: located in, HDA PMID:14562095; HDA PMID:16823961; HDA PMID:24769239; IEA
- MRX14: located in, HDA PMID:24769239; IEA
- MRX15: located in, HDA PMID:14562095; HDA PMID:14576278; HDA PMID:16823961; HDA PMID:24769239
- MRX16: located in, HDA PMID:22842922
- MRX21: is active in, IBA | located in, HDA PMID:16823961; HDA PMID:24769239
- MRX3: located in, HDA PMID:14562095; HDA PMID:16823961; HDA PMID:24769239; IEA
- MRX4: located in, EXP PMID:14562095; IEA
- MRX7: located in, HDA PMID:14562095; IEA
- MRX9 (Mrx9p): located in, HDA PMID:14562095; HDA PMID:16823961; HDA PMID:24769239; IEA
- MSB1: located in, HDA PMID:14576278; HDA PMID:16823961
- MSC1 (double-strand break repair enhancer MSC1): located in, IDA PMID:11502169; HDA PMID:14576278; HDA PMID:16823961; HDA PMID:24769239
- MSC6: located in, HDA PMID:14562095; HDA PMID:14576278; HDA PMID:16823961; IDA PMID:23222640; 2 more
- MSD1: is active in, IBA | located in, HDA PMID:14576278; HDA PMID:16823961; HDA PMID:24769239; IMP PMID:2668951
- MSE1: is active in, IBA | located in, HDA PMID:14576278; HDA PMID:16823961; HDA PMID:24769239; IMP PMID:7607232; 1 more
- MSF1 (phenylalanine--tRNA ligase): is active in, IBA | located in, HDA PMID:14576278; HDA PMID:16823961; IDA PMID:1924298; HDA PMID:24769239; 1 more
- MSH1: is active in, IBA | located in, HDA PMID:14576278; IDA PMID:15611870; HDA PMID:16823961; HDA PMID:24769239; 2 more
- MSK1: is active in, IBA | located in, HDA PMID:14576278; HDA PMID:16823961; IDA PMID:2016746; HDA PMID:24769239
- MSM1: is active in, IBA | located in, HDA PMID:14576278; HDA PMID:16823961; HDA PMID:24769239; IDA PMID:2645139; 1 more
- MSP1 (protein-degrading AAA family ATPase MSP1): located in, HDA PMID:16823961; HDA PMID:24769239; IDA PMID:24821790; IDA PMID:27044889
- MSR1: is active in, IBA | located in, HDA PMID:14576278; HDA PMID:16823961; HDA PMID:24769239; IMP PMID:7607232
- MSS1 (Mss1p): is active in, IBA | located in, HDA PMID:16823961; IEA
- MSS116: is active in, IBA | located in, HDA PMID:16823961; HDA PMID:24769239
- MSS18 (Mss18p): located in, HDA PMID:14576278; HDA PMID:16823961; IEA
- MSS51 (Mss51p): located in, HDA PMID:14562095; HDA PMID:14576278; HDA PMID:16823961; NAS PMID:21068384; 1 more
- MST1: is active in, IBA | located in, HDA PMID:14576278; HDA PMID:16823961; HDA PMID:24769239; IDA PMID:2999113; 1 more
- MSW1: is active in, IBA | located in, HDA PMID:14576278; HDA PMID:16823961; HDA PMID:24769239; IMP PMID:2999114
- MSY1: is active in, IBA | located in, HDA PMID:14576278; HDA PMID:16823961; HDA PMID:24769239; IMP PMID:3315228; 1 more
- MTC1: located in, IDA PMID:31323700
- MTC3: located in, HDA PMID:14562095; HDA PMID:24769239; IEA
- MTF1 (RNA polymerase specificity factor): located in, HDA PMID:16823961; HDA PMID:24769239; NAS PMID:7929382; IEA
- MTF2: located in, HDA PMID:14576278; HDA PMID:16823961; HDA PMID:24769239; IDA PMID:8200349; 1 more
- MTG1: is active in, IBA | located in, HDA PMID:16823961
- MTM1: is active in, IBA | located in, IDA PMID:12890866
- MTO1: is active in, IBA | located in, HDA PMID:24769239; IDA PMID:9774408; IEA
- MTQ1: is active in, IBA | located in, HDA PMID:14562095; EXP PMID:16321977; IEA
- MXR2: located in, IDA PMID:20799725
- MYO4: located in, HDA PMID:14576278; HDA PMID:16823961
- MZM1: located in, HDA PMID:14562095; HDA PMID:14576278; HDA PMID:16823961; IDA PMID:17054397; 1 more
- NAM2: is active in, IBA | located in, HDA PMID:14576278; HDA PMID:16823961; NAS PMID:19622748; IDA PMID:1990003; 1 more
- NAM9: located in, HDA PMID:16823961; HDA PMID:24769239; IEA
- NAT1: located in, HDA PMID:14576278; HDA PMID:16823961
- NAT2: located in, HDA PMID:14576278; HDA PMID:16823961; HDA PMID:24769239; HDA PMID:26928762
- NCA2: located in, HDA PMID:14562095; HDA PMID:14576278; HDA PMID:16823961; HDA PMID:24769239
- NCE102: located in, HDA PMID:14576278; HDA PMID:16823961; HDA PMID:24769239
- NCP1: located in, HDA PMID:14576278; HDA PMID:16823961; HDA PMID:24769239; IEA
- NCS6 (Ncs6p): located in, HDA PMID:14562095; IEA
- NDE1 (NADH-ubiquinone reductase (H(+)-translocating) NDE1): is active in, IBA | located in, HDA PMID:14576278; HDA PMID:16823961; HDA PMID:24769239; IDA PMID:9696750; 4 more
- NDE2: is active in, IBA | located in, IDA PMID:11502169; HDA PMID:14576278; HDA PMID:16823961; HDA PMID:24769239; 2 more
- NDI1: is active in, IBA | located in, IDA PMID:11502169; HDA PMID:16823961; HDA PMID:24769239; IEA
- NEM1: located in, HDA PMID:14576278; HDA PMID:16823961
- NEW1: located in, HDA PMID:14576278; HDA PMID:16823961
- NFS1 (cysteine desulfurase): is active in, IBA | located in, IDA PMID:10406803; EXP PMID:10551871; HDA PMID:14576278; HDA PMID:16823961; 4 more
- NFU1: is active in, IBA | located in, HDA PMID:16823961; HDA PMID:24769239
- NGL1: located in, HDA PMID:14562095; HDA PMID:16823961; HDA PMID:24769239; IEA
- NIF3: is active in, IBA | located in, HDA PMID:14562095; HDA PMID:16823961; IDA PMID:17034789; HDA PMID:24769239; 1 more
- NIT3: located in, HDA PMID:14562095; HDA PMID:14576278; HDA PMID:16823961; HDA PMID:24769239
- NNR1: is active in, IBA | located in, HDA PMID:14576278; HDA PMID:16823961; IEA
- NOC2: located in, HDA PMID:14576278; HDA PMID:16823961
- NOP14: located in, HDA PMID:14576278; HDA PMID:16823961
- NSR1: located in, HDA PMID:14576278; HDA PMID:16823961
- NTA1: located in, HDA PMID:14562095
- NTG1: located in, IDA PMID:10207101; EXP PMID:10471279; HDA PMID:14576278; HDA PMID:16823961; 4 more
- NTH2: located in, HDA PMID:14562095
- NUC1: located in, HDA PMID:16823961; HDA PMID:24769239; IEA
- NUM1: is active in, IBA | located in, HDA PMID:14576278; HDA PMID:16823961
- NUP2: located in, HDA PMID:14576278; HDA PMID:16823961
- NUT1: located in, HDA PMID:16823961
- OAC1: located in, HDA PMID:16823961; HDA PMID:24769239
- OAF3: located in, HDA PMID:14576278; HDA PMID:16823961; IEA
- OAR1: located in, HDA PMID:24769239; IMP PMID:9388293; IEA
- OCT1 (metalloendopeptidase): located in, HDA PMID:16823961; HDA PMID:24769239; IEA
- ODC1: located in, HDA PMID:14576278; HDA PMID:16823961; HDA PMID:24769239; IDA PMID:9178508
- ODC2: located in, HDA PMID:16823961; HDA PMID:24769239
- OGG1: located in, IDA PMID:11239005
- OLI1: located in, HDA PMID:16823961
- OM14: located in, HDA PMID:14562095; HDA PMID:14576278; HDA PMID:16823961
- OM45: located in, IDA PMID:11502169; HDA PMID:16823961; HDA PMID:24769239
- OMA1: located in, HDA PMID:14562095; HDA PMID:24769239
- OMS1: located in, HDA PMID:14562095; HDA PMID:16823961; HDA PMID:24769239
- OPI3: located in, HDA PMID:14576278; HDA PMID:16823961
- OPY1: located in, HDA PMID:14576278; HDA PMID:16823961
- ORT1: is active in, IBA | located in, HDA PMID:24769239
- OSM1: located in, HDA PMID:14576278; HDA PMID:16823961; HDA PMID:24769239; IDA PMID:25378625; 2 more
- OST4: located in, HDA PMID:26928762
- OXA1: located in, HDA PMID:16823961; HDA PMID:24769239
- OXR1: located in, IDA PMID:15060142; IEA
- OYE2: located in, HDA PMID:14576278; HDA PMID:16823961; EXP PMID:17897954; IEA
- PAD1: located in, HDA PMID:14562095; IDA PMID:17054397; IEA
- PAM16: located in, HDA PMID:14562095; HDA PMID:14576278; HDA PMID:16823961; HDA PMID:24769239; 1 more
- PAM17: located in, HDA PMID:14576278; HDA PMID:16823961; HDA PMID:24769239
- PAM18: located in, HDA PMID:16823961; HDA PMID:24769239
- PBP1: located in, HDA PMID:14576278; HDA PMID:16823961; IEA
- PDA1: located in, HDA PMID:14576278; HDA PMID:16823961; IDA PMID:18180296; HDA PMID:24769239; 1 more
- PDB1: located in, HDA PMID:14576278; HDA PMID:16823961; IDA PMID:18180296; HDA PMID:24769239; 1 more
- PDH1: is active in, IBA | located in, HDA PMID:14562095; HDA PMID:14576278; HDA PMID:16823961; HDA PMID:24769239
- PDR18 (ATP-binding cassette multidrug transporter PDR18): located in, HDA PMID:14576278; HDA PMID:16823961
- PDR5: located in, HDA PMID:14576278; HDA PMID:16823961; HDA PMID:24769239
- PDX1: is active in, IBA | located in, HDA PMID:14576278; HDA PMID:16823961; IDA PMID:18180296; HDA PMID:24769239; 1 more
- PEP4: located in, HDA PMID:14576278; HDA PMID:16823961; HDA PMID:24769239
- PET100 (Pet100p): located in, HDA PMID:16823961; IEA
- PET111: located in, HDA PMID:16823961
- PET112: is active in, IBA | located in, HDA PMID:14576278; HDA PMID:16823961; IDA PMID:19417106; HDA PMID:24769239; 1 more
- PET117 (Pet117p): is active in, IBA | located in, HDA PMID:16823961; IEA
- PET122: located in, HDA PMID:16823961
- PET123: located in, HDA PMID:16823961; HDA PMID:24769239; IEA
- PET127: located in, HDA PMID:16823961; IEA
- PET130: located in, HDA PMID:14576278; HDA PMID:16823961
- PET191: is active in, IBA | located in, HDA PMID:16823961; HDA PMID:24769239
- PET20: located in, IDA PMID:16491469; IEA
- PET309: is active in, IBA | located in, HDA PMID:16823961
- PET494: located in, HDA PMID:16823961
- PET54: located in, HDA PMID:16823961
- PET8 (Pet8p): located in, HDA PMID:14576278; IDA PMID:14609944; HDA PMID:16823961; HDA PMID:24769239; 1 more
- PET9: located in, HDA PMID:16823961; HDA PMID:24769239
- PFK1: is active in, IBA | located in, IDA PMID:16962558; IEA
- PFK2: is active in, IBA | located in, IDA PMID:16962558; IEA
- PGC1: located in, HDA PMID:14576278; HDA PMID:16823961; IDA PMID:18434318
- PGI1: located in, IDA PMID:16962558; HDA PMID:24769239
- PGK1: located in, HDA PMID:16823961; IDA PMID:16962558; HDA PMID:24769239; IEA
- PGS1 (CDP-diacylglycerol--glycerol-3-phosphate 3-phosphatidyltransferase): is active in, IBA; RCA | located in, IDA PMID:9799363; IEA
- PHB1: is active in, IBA | located in, HDA PMID:14576278; HDA PMID:16823961; HDA PMID:24769239; IDA PMID:9259555
- PHB2: is active in, IBA | located in, HDA PMID:14576278; HDA PMID:16823961; HDA PMID:24769239; IDA PMID:9259555; 1 more
- PHR1 (deoxyribodipyrimidine photo-lyase PHR1): located in, HDA PMID:14576278; HDA PMID:16823961; IEA
- PIB2: located in, HDA PMID:14576278; HDA PMID:16823961
- PIC2 (Cu/Pi carrier): located in, HDA PMID:14576278; IDA PMID:14756774; HDA PMID:16823961; HDA PMID:24769239
- PIF1 (DNA helicase PIF1): is active in, IBA | located in, HDA PMID:14576278; HDA PMID:16823961; IDA PMID:1849081; IEA
- PIL1: located in, HDA PMID:14576278; HDA PMID:16823961; HDA PMID:24769239
- PIM1: located in, HDA PMID:16823961; HDA PMID:24769239
- PIS1: located in, HDA PMID:16823961
- PKP1: is active in, IBA | located in, IDA PMID:16643908; HDA PMID:16823961; IDA PMID:17918780; HDA PMID:24769239
- PKP2: is active in, IBA | located in, HDA PMID:14562095; HDA PMID:16823961; IDA PMID:17918780; IDA PMID:18180296; 1 more
- PMA1: located in, HDA PMID:16823961; HDA PMID:24769239
- PMA2: located in, HDA PMID:16823961
- PNG1: located in, HDA PMID:14576278; HDA PMID:16823961
- PNT1: located in, HDA PMID:16823961; HDA PMID:24769239
- POL1: located in, HDA PMID:16823961
- POL31: located in, IDA PMID:16452144
- POL32: located in, IDA PMID:16452144
- POM152: located in, HDA PMID:14576278; HDA PMID:16823961
- POR1: located in, HDA PMID:16823961; IPI with ENO2 PMID:16962558; IPI with ENO1 PMID:16962558; HDA PMID:24769239
- POR2: located in, HDA PMID:11914276; HDA PMID:14576278; HDA PMID:16823961
- POS5: located in, HDA PMID:16823961; HDA PMID:24769239
- PPA2: is active in, IBA | located in, HDA PMID:14576278; IMP PMID:1648084; HDA PMID:16823961; HDA PMID:24769239; 1 more
- PPG1 (putative serine/threonine-protein kinase PPG1): located in, NAS PMID:38452140
- PPM2: located in, HDA PMID:14576278; HDA PMID:16823961; IEA
- PPT2: located in, HDA PMID:16823961; IMP PMID:9712852; IEA
- PRD1: located in, HDA PMID:16823961; HDA PMID:24769239
- PRE6: located in, IDA PMID:16806052
- PRP19: located in, HDA PMID:14576278; HDA PMID:16823961
- PRP31 (U4/U6-U5 snRNP complex subunit PRP31): located in, HDA PMID:14576278; HDA PMID:16823961
- PRP43: located in, HDA PMID:14576278; HDA PMID:16823961
- PRX1: located in, IDA PMID:10681558; IDA PMID:10821871; HDA PMID:14576278; HDA PMID:16823961; 2 more
- PSD1 (phosphatidylserine decarboxylase 1): is active in, IBA; RCA | located in, HDA PMID:14576278; HDA PMID:16823961; HDA PMID:24769239; IDA PMID:29290583; 1 more
- PSK2: located in, HDA PMID:14576278; HDA PMID:16823961
- PSP1: located in, HDA PMID:14576278; HDA PMID:16823961; IEA

Identifier: GO:0005739
Synonyms: mitochondria
Parent terms: is a intracellular membrane-bounded organelle; part of cytoplasm
Child terms with annotated genes: mitochondrial envelope (558); mitochondrial matrix (253); mitochondrial protein-containing complex (165)
